# ZNF281 (zinc finger protein 281)

Organism: Homo sapiens
Source: ChEA3 tissue library, innate immunity
Content: genes co-expressed with the factor in samples of this tissue

Co-expressed genes (300):
TUT7, EDEM3, PPP4R3B, RAB3GAP2, FOXJ3, NCOA2, ZFP91, FBXO28, ASXL2, PRKAA1, AMMECR1, MON2, DUSP6, ADAM17, ZNF24, GPATCH8, ANKRD17, ZMPSTE24, ZC3H11A, SLC22A15, NOMO1, PRPF40A, ELF1, MCFD2, TRAPPC8,
ACAP2, TMF1, TAOK3, CAP1, COPA, PCM1, UBXN4, GPBP1L1, VAV3, NOMO3, SQLE, C6orf120, POLK, SP1, NFYC, RP11-449H3.3, TRIP12, SCAF11, WDR26, ZNF227, REST, USP34, PAPOLA, CYP19A1, TMEM184C,
NIPBL, NEK4, TRAPPC11, RLF, PCDHGA11, AGT, XRN2, PAG1, CEP350, IQCB1, AQR, CNST, FOXE1, C5orf22, ROCK1, RANBP2, SUPT20H, SP3, FAM13B, MAGEB2, TMTC1, EIF4G2, BICRAL, UBR2, COPB2,
ZNF484, CSPG4P13, OTX1, C3orf80, ZFP69B, RP11-550F7.1, USP37, CSNK1A1, CASP8AP2, IMPA1, DPP8, UBR4, MTDH, DYNLT5, WAPL, ARFGEF1, TRIP11, KDM4A, DCAF12L1, CDC42SE1, NKX2-4, SEC24A, TSNAX, ZNF280A, SPTLC1,
BIRC6, XAGE1A, INAVA, MARCHF7, XAGE1B, ATP11B, USP3, MED13, SPRY2, ZNF684, PRR32, NR3C1, TAB2, SEPSECS, SPRTN, MED23, ERMAP, CTD-2620I22.2, SP9, ZBED6, ASB7, SHOX2, PINLYP, TMEM161B, PAK2,
RBM27, GAPVD1, SATB2, NBPF4, LIMS1, TDO2, LTN1, AP4E1, RNGTT, MYSM1, PRR14L, HMGA1, NRAS, CBL, UHMK1, TMED8, SLC10A7, FNDC3A, NSF, MYCBP2, RAPGEF6, C21orf91, PDS5A, UCN2, PRRC2C,
ZHX1, NUP50, SEC31A, NTSR1, NT5C1A, MFAP3, CEP192, SZT2, SCYL2, GOLPH3, SHOC2, MED12, RTL3, SOCS4, DLEU7, DOCK8, GCC2, MSN, PKDCC, RP5-1052I5.2, SF3B1, CNOT1, MTRR, PIBF1, MBP,
NUFIP2, ISM1, WNK1, DNAJC13, NOTCH2, TOPORS, TPM3, MED1, DNAJC14, CDK19, MSL3B, NCOA3, PPP1R12A, LIG4, TRPM7, GABPA, CHSY1, GLUD2, FAM91A3P, VPS37A, AC084219.2, ZFR, ERCC6L2, EPRS1, RFX8,
DOCK10, UBXN2B, AL109923.1, PHF8, U2SURP, PHF20L1, DMXL2, ADAM10, TASOR, PRAME, PTP4A2, ATP8B2, RNF111, NKX6-1, TLN1, RP11-726G23.10, ROBO4, LATS1, OSBPL8, MTF2, SLC36A4, ZNF782, SOS2, ATAD2B, QRICH1,
SETX, CUL5, UFL1, INO80, SRBD1, TRIT1, RP11-488L18.4, RARG, THUMPD1, ZNF146, EFCAB14, MKLN1, PIKFYVE, BCLAF1, SMAP2, USF3, RGS13, CHM, MTPN, RBM18, MTMR11, VSIG2, ZSCAN29, SCAF8, FRYL,
SLAIN2, ADAMTS8, MEGF9, GGTLC4P, RASA1, HS2ST1, POGK, EPC2, RNF169, HECA, AC090094.1, CSDE1, AHCTF1, ITPRID2, CHD9, DMRT2, HMGXB4, TRPS1, STAM2, SLC4A7, CEP170, CD164, LCORL, TTC14, ASH1L,
MTSS1, ZC3H15, FCAR, ZNF45, CHD8, DCAF10, PRR16, HECTD1, BLTP3B, ADAMTS15, RP11-353N4.5, SMARCAD1, TMX2P1, CEP135, PPP6R3, UTP14C, TAF5L, KRT18P31, AP5M1, HELZ, VPS54, ARFGEF2, MED13L, ZNF106, RNPC3
